Set: Testis Male 20-29
Species: Homo sapiens
Database: Enrichr library GTEx Tissues V8 2023
Set type: genes expressed above or below average in a tissue or tissue sample
Resource: https://gtexportal.org/home/

Up-regulated or higher (100):
- TERB2 (telomere repeat binding bouquet formation protein 2)
- KIF4B (kinesin family member 4B)
- MAGEB6 (MAGE family member B6)
- TOPAZ1 (testis and ovary specific TOPAZ 1)
- SMC1B (structural maintenance of chromosomes 1B)
- SPO11 (SPO11 initiator of meiotic double strand breaks)
- MEIOB (meiosis specific with OB-fold)
- RBMXL2 (RBMX like 2)
- TSPY1 (testis specific protein Y-linked 1)
- MAEL (maelstrom spermatogenic transposon silencer)
- RAD9B (RAD9 checkpoint clamp component B)
- TSPY2 (testis specific protein Y-linked 2)
- RSPH10B2 (radial spoke head 10 homolog B2)
- BTBD18 (BTB domain containing 18)
- PSMA8 (proteasome 20S subunit alpha 8)
- DPPA5 (developmental pluripotency associated 5)
- PIWIL2 (piwi like RNA-mediated gene silencing 2)
- PRDM14 (PR/SET domain 14)
- REDIC1 (regulator of DNA class I crossover intermediates 1)
- CCDC172 (coiled-coil domain containing 172)
- TPTE (transmembrane phosphatase with tensin homology)
- SLC25A31 (solute carrier family 25 member 31)
- PRDM9 (PR/SET domain 9)
- NAA11 (N-alpha-acetyltransferase 11, NatA catalytic subunit)
- TAAR2 (trace amine associated receptor 2)
- GAGE1 (G antigen 1)
- STRA8 (stimulated by retinoic acid 8)
- BEND2 (BEN domain containing 2)
- PIWIL1 (piwi like RNA-mediated gene silencing 1)
- RAD51AP2 (RAD51 associated protein 2)
- FBXO47 (F-box protein 47)
- C2orf78 (chromosome 2 open reading frame 78)
- ESX1 (ESX homeobox 1)
- MAGEC1 (MAGE family member C1)
- CTCFL (CCCTC-binding factor like)
- GOLGA8S (golgin A8 family member S)
- TAF1L (TATA-box binding protein associated factor 1 like)
- KDM4D (lysine demethylase 4D)
- TEX13C (TEX13 family member C)
- SPESP1 (sperm equatorial segment protein 1)
- SYCP1 (synaptonemal complex protein 1)
- CT55 (cancer/testis antigen 55)
- RNF17 (ring finger protein 17)
- PRR23C (proline rich 23C)
- MAGEC2 (MAGE family member C2)
- HORMAD1 (HORMA domain containing 1)
- MAGEA6 (MAGE family member A6)
- KIAA1210 (KIAA1210)
- TDRD5 (tudor domain containing 5)
- BPIFA2 (BPI fold containing family A member 2)
- MCMDC2 (minichromosome maintenance domain containing 2)
- TDRD1 (tudor domain containing 1)
- TRIM60 (tripartite motif containing 60)
- RBM46 (RNA binding motif protein 46)
- TERB1 (telomere repeat binding bouquet formation protein 1)
- CTAGE9 (CTAGE family member 9)
- DMRTB1 (DMRT like family B with proline rich C-terminal 1)
- SYCP3 (synaptonemal complex protein 3)
- FMR1NB (FMR1 neighbor)
- ZNF99 (zinc finger protein 99)
- SPDYE4 (speedy/RINGO cell cycle regulator family member E4)
- DAZL (deleted in azoospermia like)
- TKTL2 (transketolase like 2)
- DEFB119 (defensin beta 119)
- RBM44 (RNA binding motif protein 44)
- MAGEA10 (MAGE family member A10)
- CCDC73 (coiled-coil domain containing 73)
- DMRT1 (doublesex and mab-3 related transcription factor 1)
- OTUD6A (OTU deubiquitinase 6A)
- DCAF4L1 (DDB1 and CUL4 associated factor 4 like 1)
- MAJIN (membrane anchored junction protein)
- TEX14 (testis expressed 14, intercellular bridge forming factor)
- DDX4 (DEAD-box helicase 4)
- NLRP4 (NLR family pyrin domain containing 4)
- MAGEB10 (MAGE family member B10)
- ASZ1 (ankyrin repeat, SAM and basic leucine zipper domain containing 1)
- DCAF8L1 (DDB1 and CUL4 associated factor 8 like 1)
- RAD21L1 (RAD21 cohesin complex component like 1)
- PRR23A (proline rich 23A)
- TRPC5OS (TRPC5 opposite strand)
- TSPYL6 (TSPY like 6)
- IZUMO3 (IZUMO family member 3)
- C5orf47 (chromosome 5 open reading frame 47)
- DMRTC2 (DMRT like family C2)
- C18orf63 (chromosome 18 open reading frame 63)
- MAGEB1 (MAGE family member B1)
- MAGEA1 (MAGE family member A1)
- ANKRD31 (ankyrin repeat domain 31)
- HSF5 (heat shock transcription factor 5)
- TEX13D (TEX13 family member D)
- CTAGE1 (cutaneous T cell lymphoma-associated antigen 1)
- MEIOC (meiosis specific with coiled-coil domain)
- CCNB3 (cyclin B3)
- MORC1 (MORC family CW-type zinc finger 1)
- SPDYA (speedy/RINGO cell cycle regulator family member A)
- ELSPBP1 (epididymal sperm binding protein 1)
- RBMY1F (RNA binding motif protein Y-linked family 1 member F)
- DCAF4L2 (DDB1 and CUL4 associated factor 4 like 2)
- TDRD15 (tudor domain containing 15)
- MAGEB3 (MAGE family member B3)
